Relations of Homo sapiens IGKV1-33 in curated interaction databases, through Pathway Commons

IGKV1-33 interacts with METTL14 (IntAct) [PMID 29507755]; METTL3 (IntAct) [PMID 29507755]; RYBP (IntAct) [PMID 34316702]; WTAP (IntAct) [PMID 29507755].